severe congenital neutropenia 3
Danio rerio, Alliance of Genome Resources disease annotations

A severe congenital neutropenia characterized by bone marrow failure resulting in low numbers of neutrophils, increased susceptibility to bacterial and fungal infections, and increased risk of developing myelodysplastic syndrome or acute myeloid leukemia that has material basis in homozygous or compound heterozygous mutation in the HAX1 gene on chromosome 1q21.3.

Identifier: DOID:0112133
Synonyms: autosomal dominant or sporadic congenital neutropenia; congenital agranulocytosis; infantile agranulocytosis; infantile genetic agranulocytosis; Kostmann's agranulocytosis; Kostmann's syndrome
Parent terms: is a severe congenital neutropenia; is a autosomal recessive disease
Evidence codes: IEA electronic annotation

Associated genes (1):
- hax1 (HCLS1 associated protein X-1): implicated via orthology, IEA based on HAX1 (Hsa)
